# Naive T(Th0) cell, Undefined, Melanoma

Organism: Mus musculus
Source: CellMarker 2.0
Tissue: Undefined
Condition: Melanoma

Marker genes (5):
- Sell (selectin, lymphocyte): experiment (PMID 32313720)
- Il7r (interleukin 7 receptor): experiment (PMID 32313720)
- Ccr7 (C-C motif chemokine receptor 7): experiment (PMID 32313720)
- Tcf7 (transcription factor 7, T cell specific): experiment (PMID 32313720)
- Lef1 (lymphoid enhancer binding factor 1): experiment (PMID 32313720)

Cell Ontology: CL:0000898
Papers: Deciphering the transcriptomic landscape of tumor-infiltrating CD8 lymphocytes in B16 melanoma tumors with single-cell RNA-Seq. Oncoimmunology 2020 (PMID 32313720)
